Gene set: TG(20:2n6/22:5(4Z,7Z,10Z,13Z,16Z)/22:5(4Z,7Z,10Z,13Z,16Z))
Species: Homo sapiens
Database: Harmonizome dataset HMDB Metabolites of Enzymes
Link: http://www.hmdb.ca/metabolites/HMDB53555
Set type: metabolite
Association: protein-metabolite associations by manual literature curation
Measurement: association by literature curation

Genes (34):
- APOA1 (apolipoprotein A1)
- APOC3 (apolipoprotein C3)
- PNPLA3 (patatin like domain 3, 1-acylglycerol-3-phosphate O-acyltransferase)
- MOGAT2 (monoacylglycerol O-acyltransferase 2)
- APOA5 (apolipoprotein A5)
- P4HB (prolyl 4-hydroxylase subunit beta)
- DGAT2 (diacylglycerol O-acyltransferase 2)
- PNLIP (pancreatic lipase)
- LIPF (lipase F, gastric type)
- LIPG (lipase G, endothelial type)
- CETP (cholesteryl ester transfer protein)
- CES1 (carboxylesterase 1)
- PLB1 (phospholipase B1)
- MOGAT3 (monoacylglycerol O-acyltransferase 3)
- CPT1A (carnitine palmitoyltransferase 1A)
- MGLL (monoglyceride lipase)
- LIPC (lipase C, hepatic type)
- PNPLA4 (patatin like domain 4, phospholipase and triacylglycerol lipase)
- DGAT1 (diacylglycerol O-acyltransferase 1)
- LIPE (lipase E, hormone sensitive type)
- MTTP (microsomal triglyceride transfer protein)
- CPT1B (carnitine palmitoyltransferase 1B)
- APOB (apolipoprotein B)
- PNLIPRP2 (pancreatic lipase related protein 2 (gene/pseudogene))
- MOGAT1 (monoacylglycerol O-acyltransferase 1)
- SLC27A1 (solute carrier family 27 member 1)
- CD36 (CD36 molecule (CD36 blood group))
- APOA4 (apolipoprotein A4)
- PNLIPRP1 (pancreatic lipase related protein 1)
- LPL (lipoprotein lipase)
- CEL (carboxyl ester lipase)
- APOE (apolipoprotein E)
- CPT2 (carnitine palmitoyltransferase 2)
- LIPA (lipase A, lysosomal acid type)
